SPZ1 (spermatogenic leucine zipper 1)
Homo sapiens, ChEA3 tissue library, other lower GI

Content: genes co-expressed with the factor in samples of this tissue

Co-expressed genes (300):
RP11-369K17.2, XXBAC-BPGBPG34I8.2, PDCD5P2, RP11-151M7.1, RP11-510I21.1, OR51A6P, EEF1A1P40, RP11-45J1.1, HMGB3P30, KLF3P2, ELOCP32, RP11-375N15.1, FABP5P4, RP11-56P9.8, DEFB121, KCNK18, SLC9B1P1, RP11-767C4.1, RP11-14I2.2, VN1R40P, AP003385.2, RPEP6, RP11-219H23.1, RP11-579O24.1, RP11-307O1.1,
PANX3, OR6C65, RP11-857B24.2, CUL1P1, AC087499.4, SETP1, RP11-444C12.1, E2F6P4, AC073310.4, MTATP6P24, PPIAP15, OR4A47, HNRNPDP1, MTND4LP22, AF165138.7, MTCYBP11, NPM1P17, RP11-314A15.2, RSL24D1P3, OR4F15, MTATP6P23, PSAT1P4, HMGN2P31, RP11-536C10.19, RP3-522P13.2,
RP11-91I11.1, RP1-229K20.9, RP3-347M6.2, CTD-2014N11.2, ABCB10P1, RP11-511I11.2, RP11-419M24.4, AL121657.4, MOB1AP1, RP11-454K7.2, RP11-559N14.6, SUMO2P13, AC005042.3, MTCO1P5, RAD21L1, HAUS1P1, CTAGE16P, RP6-166C19.22, PSAT1P2, CTD-2267D19.7, GPR149, CYCSP32, RPL9P15, RP5-1132H15.2, RP11-1E11.1,
HLA-DPA3, EIF2S2P3, MTND6P6, RP11-548K12.1, RP3-419C19.2, RP11-58H15.3, RP11-267C16.2, CFAP53P1, RP11-787P24.2, AC002486.3, ATP5PDP3, AC245015.1, IGKV2D-14, CLEC6A, MEMO1P5, DUSP12P1, RP13-157F18.2, RP11-467L13.4, AC004022.8, ST13P21, LYPLA1P3, LIPN, RP11-715F3.1, SERPINB4, AC079809.2,
SUMO2P4, RP11-5G18.2, RP11-142C4.5, SERPINB7, C1orf185, ARMC8P1, RPL7P45, HMGN1P5, RP4-560B9.4, SNRPGP3, TRAJ61, RP3-352A20.1, VN1R90P, KB-1582A10.2, RBMX2P4, LLPHP2, RP11-447H19.3, RP11-452K20.1, CTD-2516K3.3, MTCO2P1, CTC-311G1.1, RP4-612C19.1, MTND6P12, OR12D3, OR2Q1P,
RP11-427E4.1, CTD-3105H18.5, RP11-367E12.4, RP11-475I24.1, RP11-56H7.2, SERPINB3, ZNF965P, OR7E155P, RP11-131K17.1, NDUFA5P3, RFESDP1, BET1P1, AC105402.3, RP1-321E8.4, RP11-365H23.1, RP11-732A19.1, FNDC3CP, UBE2Q2P4Y, UBE2Q2P5Y, DEFB114, RBISP1, TRAJ33, SPINK14, MTND6P24, RP11-848P1.7,
ADAM18, C1DP5, SPA17P1, RP11-803B1.2, RHOT1P2, PRELID2P1, RP11-57A24.2, RP11-804F13.2, SOD2, RAD1P1, RP1-28C20.1, HMGN1P4, RP11-3D23.1, HIGD1AP13, EIF2AP4, CNN3P1, OR2H2, RP1-223H12.5, ZNF705B, AC016831.5, RP11-571E6.4, GMCL1P2, RP11-265B8.5, HSPE1P5, XPO6P1,
LRRC72, RP11-458I4.2, MS4A14, PTGES3P4, EPGN, KYNUP3, TRGJP1, MTCO2P16, TRAV38-1, SUCNR1, ARL2BPP1, EIF4EP3, RP11-252P18.1, AC010740.1, NPM1P31, HNRNPA1P23, HSPD1P21, SMIM9, MEIKIN, RP11-345K9.3, RP11-189G24.2, OR6C76, AC022153.1, KCNH5, RP3-432I18.1,
CTD-2528L19.4, OR2K2, RP1-136J15.5, SEPTIN7P8, RP11-810O3.2, AC074117.13, MTND1P5, RP4-735N21.1, RP11-50I19.1, MRPS36P4, RP11-388G3.1, RP11-336N8.3, SUMO2P19, RP11-82K18.2, RP11-356O22.4, MTND5P8, CTD-2538A21.1, TXNP1, AC009541.1, UBTFL6, LL0XNC01-105G4.3, NEUROD4, RLIMP2, SNX18P7, MTCO2P30,
RP11-224O19.5, GS1-257G1.1, AC064853.3, UBL5P4, RP11-421N10.1, NTAN1P3, ARL2BPP3, OR7E145P, VN1R21P, HMGN1P35, OR9A4, MTND2P30, RP11-454P7.1, MTCO2P27, IGKV2OR2-7, IGKV2OR2-7D, OR11H4, GYS2, RP11-38C17.1, TRAJ14, RP11-548K12.8, RP11-573M3.3, TPT1P7, CTD-2165H16.3, EFHC2,
KCTD9P2, RP11-129H15.1, RPL7P35, RP11-640M9.4, XXBAC-BPG541D20.6, GAPDHP16, SNRPEP4, RP11-728K20.1, MRPS36P5, MTATP6P26, FAM149B1P1, LIPI, TRAJ9, MTND4P26, RP3-418A9.3, GJA1, LTV1P1, RP3-455H14.1, RPL23AP20, XXBAC-BCX360G3.2, XXBAC-BPG554J19.2, AL109927.1, AC010492.2, RP11-60E8.2, MTCO1P31,
SLC25A51P3, RP11-114F3.2, AC140725.7, SETP12, RP11-5O23.1, RP11-475C16.1, RP11-129H15.4, VN1R81P, RP11-349G13.3, COX6CP1, ALDH7A1P3, LARP1BP1, ATP4B, CLEC12B, CNBD1, RAC1P6, URGCP-MRPS24, HNRNPA1P30, ADGRE3, RPL23AP90, AC079354.6, POU4F1, AC006130.4, RP11-305L7.5, MS4A6E
